Organism: Rattus norvegicus
Source: miEAA, GO Annotations indirect mature

microRNAs (1):
rno-miR-192-5p

microRNA set: intracellular lipid transport (GO:0032365)
